Transcription factor: ZNF629 (zinc finger protein 629)
Species: Homo sapiens
Database: ChEA3 tissue library, pancreas
Content: genes co-expressed with the factor in samples of this tissue

Co-expressed genes (300):
B4GALT1, ADNP, PCDHGB6, CCAR2, STK35, WNT3, AC006014.7, ZSCAN29, EDA, BAP1, KBTBD11, USF1, MAML1, MON1B, KDM3B, ZBTB39, SVIL2P, SDC3, RREB1, MDGA2, DCUN1D3, EEF1GP3, NLGN3, WIF1, ARIH1,
MAPKBP1, FBXW2, GRM3, OPRK1, IMPDH1P6, ADAMTS18, YY1, PDGFA, HNRNPA1P28, SCUBE1, VEZF1P1, RP4-775C13.1, SALL3, OTUD4P1, OR2H2, MTND4P13, RNF122, CELF5, MARK2P8, RP11-420K14.1, MTND2P40, CDC42SE1, LMO3, MSX1, MTND1P14,
UBE2NL, RPS20P35, TUBB4BP7, POM121C, RP11-472B18.1, PATZ1, RP6-159A1.2, DASS-23B5.1, TPT1P11, CTD-3233P19.8, CTAGE12P, TSPY5P, RP11-104C4.6, RPL22P18, AC090453.1, ZNF72BP, RPGRIP1, RP11-266E8.2, RP11-39C10.1, CMB9-14B22.1, AC025263.3, UBE2HP1, RP3-455H14.1, ERHP1, OR8B5P,
PPP1R12BP1, RP4-791C19.1, ZNF736P11Y, OR7E55P, RP5-964H19.2, RP11-159K7.1, RPS3AP46, BRD7P1, GNAQP1, VN1R8P, NDUFB4P2, OR7E21P, MTATP8P2, MTND5P21, ZNF66, RP11-480O10.2, SEC63P2, ERBB4, CDY7P, PSMC1P3, FARSBP1, PRAMEF17, RP11-534I8.1, MFHAS1, CTD-2299E8.1,
RPL7AP69, RP11-548N1.1, ZBED1, AP5B1, ZNF92P2, EMX2, SHLD2P2, HNRNPA1P47, RP11-638L3.4, GDF11, AK6P2, RPS5P7, GPR85, OR7E148P, KRTAP5-4, GCM1, TRIM36, MTHFD2P1, CTD-2538A21.1, PPM1N, RP11-347H15.2, GTF2IRD2P1, RP11-329N22.2, GBP1P1, RP5-928E24.4,
LARP1BP1, HMGN1P14, YTHDF1, RP3-341D10.1, ZNF254, EFR3B, HNRNPA1P23, FUCA1P1, AC011043.2, AC011841.1, RPL7AP10, DNAJB5P1, CTD-2062F14.2, RP11-307L3.2, HSP90AB3P, RP11-342F17.2, RBM15B, RP11-43P5.1, STAR, RP11-703I16.3, ABL1, HRC, RP11-66N5.2, TPT1P12, SERBP1P1,
RP11-93O17.2, SLC35G3, RP11-1217F2.22, RP11-382J24.2, CYCSP35, RP13-383K5.4, MYOG, AC004386.4, SETD1A, PARP1P1, FGF8, FGF18, UBTFL9, RPL7AP31, SLC25A48, AC008686.1, RP11-113I24.1, OR7E35P, AC091493.1, AKAP17BP, NT5C3AP1, IFNL3P1, SDAD1P2, RP11-350G24.2, SENP2,
DLX6, CIBAR1P1, RP11-21G15.1, RAD51AP1P1, EEF1A1P11, ZNF48, CCNL2P1, RP11-531F16.3, RPS2P45, OFD1P17, C22orf23, TUBBP2, ZNF849P, MEGF8, CSRP3, ZNF578, ENO4, ADRB1, NPM1P14, PMS2P5, NAP1L1P2, CTD-2561J22.2, MYADML, RP11-608O8.2, AC004938.5,
RPL6P21, AC073264.10, BAG4, RP11-188C12.2, RP1-292B18.1, RP11-256K7.1, ZNF284, AC073055.2, TBR1, RP11-532L16.1, SLC30A7, USP6NL, POM121, ST13P3, USP44, RP4-673D20.6, HTATSF1P1, PPP1R2B, SULT1A1, PCNX2, RAD52, ELAVL3, ZNF723, DDX6P2, RP11-309P22.1,
SHCBP1L, RPS3AP5, ZNF733P, CRB1, RP11-613H2.2, RP11-792A8.3, SDHCP4, RP11-628J14.1, LYPD4, RPL23AP19, RP11-474L11.5, SYCP3, AC108039.1, ZNF496, HMGB3P5, KLLN, AC013470.6, PGK1P2, CSNK2A2, RPL7P36, CT55, TGFBRAP1, GAN, CCNJ, RP11-364M6.1,
HNRNPA1P26, CD3G, RP11-359H18.2, EIF2S2P5, RP11-488L18.4, BNIP3P8, TSSK4, RP11-503N18.5, CDKL1, ABC7-42418200C9.1, RP11-494M8.1, PPP1R26, NIFKP4, LRRC4C, MTND5P29, ZNF519P3, ZNF736P1Y, RPL4P1, ZBED4, TEX56P, RP11-114M5.1, AC010733.5, NPM1P11, RP11-163G10.2, RP11-383G6.4,
GLDN, TMEM239, TET3, MTRNR2L4, ZNF680P1, SPMIP2, CNKSR2, UBTFL11, RP5-994D16.11, CCDC87, YWHAQP7, HMGB3P14, RP11-883G10.1, FAM110D, RP11-473P24.2, AC015688.3, DLG5, CDR1, CADM4, FAM76A, RP11-694O4.1, TUBBP10, TECPR2, AC017078.1, AC078899.3
